Organism: Homo sapiens
Source: Harmonizome dataset HMDB Metabolites of Enzymes
Set type: metabolite
Association: protein-metabolite associations by manual literature curation
Measurement: association by literature curation

Genes (34):
APOA1, APOA4, APOA5, APOB, APOC3, APOE, CD36, CEL, CES1, CETP, CPT1A, CPT1B, CPT2, DGAT1, DGAT2, LIPA, LIPC, LIPE, LIPF, LIPG, LPL, MGLL, MOGAT1, MOGAT2, MOGAT3,
MTTP, P4HB, PLB1, PNLIP, PNLIPRP1, PNLIPRP2, PNPLA3, PNPLA4, SLC27A1

Gene list: TG(20:1(11Z)/18:3(9Z,12Z,15Z)/20:3(5Z,8Z,11Z))
Link: http://www.hmdb.ca/metabolites/HMDB50738
